# sodium chloride chemotaxis variant

Organism: Caenorhabditis elegans
Source: WormBase phenotype annotations

Any variation in the directed movement of a worm in response to a specific concentration gradient of sodium chloride. In C. elegans, at specific concentrations, sodium chloride is an attractant.

Genes whose perturbation gives this phenotype (17):
- 21ur-5298 (ncRNA): (allele) WBPaper00039822
- avr-14 (Ig-like domain-containing protein;Neurotransmitter-gated ion-channel ligand-binding domain-containing protein): (allele) WBPaper00032335
- avr-15 (Ig-like domain-containing protein;Neurotransmitter-gated ion-channel transmembrane domain-containing protein): (allele) WBPaper00032335
- che-1 (C2H2-type domain-containing protein;Transcription factor che-1): (allele) WBPaper00036167
- dop-1 (Dopamine receptor 1): (allele) WBPaper00039822
- dop-3 (Dopamine receptor 3): (allele) WBPaper00039822
- eat-4 (Major facilitator superfamily (MFS) profile domain-containing protein;putative vesicular glutamate transporter eat-4): (allele) WBPaper00032335
- egl-9 (Hypoxia-inducible factor prolyl hydroxylase): (allele) WBPaper00036167
- goa-1 (Guanine nucleotide-binding protein G(o) subunit alpha): (allele) WBPaper00053017
- hif-1 (Hypoxia-inducible factor 1;PAS domain-containing protein): (allele) WBPaper00036167
- hlh-17 (Helix-loop-helix protein 17): (allele) WBPaper00039822
- osm-5 (Intraflagellar transport protein 88 homolog): (allele) WB:WBVar00095130
- rict-1 (RICTOR_N domain-containing protein;Rapamycin-insensitive companion of mTOR domain-containing protein): (allele) WBPaper00051289
- ser-7 (G-protein coupled receptors family 1 profile domain-containing protein): (allele) WBPaper00036167
- sinh-1 (Stress-activated map kinase-interacting protein 1 homolog): (allele) WBPaper00051289
- tph-1 (Biopterin-dependent aromatic amino acid hydroxylase family profile domain-containing protein): (allele) WBPaper00032335
- ZK1290.18 (ncRNA): (allele) WBPaper00032335

Further genes annotated to more specific terms (27):
- apl-1 (Amyloid-beta-like protein)
- C42D8.13 (ncRNA)
- che-10 (Rootletin)
- che-11 (WD_REPEATS_REGION domain-containing protein)
- che-12 (Crescerin-like protein che-12)
- che-13 (Intraflagellar transport protein che-13)
- che-14 (SSD domain-containing protein)
- che-3 (Cytoplasmic dynein 2 heavy chain 1)
- che-6 (Cyclic nucleotide-binding domain-containing protein)
- che-7 (Innexin)
- daf-19 (RFX-like transcription factor daf-19)
- daf-6 (SSD domain-containing protein)
- egl-32
- egl-4 (cGMP-dependent protein kinase;cGMP-dependent protein kinase egl-4)
- F26D11.17 (ncRNA)
- gcy-22 (Receptor-type guanylate cyclase gcy-22)
- ncs-1 (Neuronal calcium sensor 1)
- osm-1 (Intraflagellar transport protein osm-1)
- osm-3 (Osmotic avoidance abnormal protein 3)
- osm-6 (Intraflagellar transport protein 52 C-terminal domain-containing protein)
- ptl-1 (Microtubule-associated protein)
- skn-1 (BZIP domain-containing protein;Protein skinhead-1)
- tax-2 (Cyclic nucleotide-binding domain-containing protein)
- tax-4 (Cyclic nucleotide-gated channel)
- ttx-7 (Inositol monophosphatase ttx-7)
- unc-86 (Transcription factor unc-86)
- vab-3 (Paired box protein 6 homolog)

Identifier: WBPhenotype:0001462
Parent terms: is a aqueous positive chemotaxis variant
Child terms with annotated genes: sodium chloride chemotaxis defective (28)
